borate efflux transmembrane transporter activity
Gallus gallus, Gene Ontology annotations

Enables the transfer of borate from the inside of the cell to the outside of the cell across a membrane.

Identifier: GO:0080139
Parent terms: is a efflux transmembrane transporter activity
Aspect: molecular function
Evidence codes: IEA electronic annotation

Genes annotated directly (1):
- SLC4A11 (solute carrier family 4 member 11): enables, IEA
